viable (part 8 of 28)
Candida albicans SC5314, Candida Genome Database phenotype annotations

The ability to grow under standard growth conditions. For S. cerevisiae, this means that visible colonies are formed from single cells on complete glucose medium (YPD) plates at 30 deg C under normal atmospheric conditions.

Identifier: APO:0000113
Parent terms: is a essentiality
Child terms with annotated genes: viable (caspofungin) (8); viable (L-lysine) (1); viable (fluconazole) (1); viable (adenine) (1)
Aspect: observable

Genes whose perturbation gives this phenotype, continued:
- DAD3: repressible, homozygous diploid, large-scale survey, under repressive conditions PMID:34764269
- CAALFM_CR08420WA: null, heterozygous diploid, large-scale survey PMID:17604452; null, haploid, large-scale survey, synthetic complete medium (SDC), 30 deg PMID:30377286
- URA5: null, heterozygous diploid, large-scale survey PMID:17604452; null, haploid, large-scale survey, synthetic complete medium (SDC), 30 deg PMID:30377286
- FMO1: null, heterozygous diploid, large-scale survey PMID:17604452; null, haploid, large-scale survey, synthetic complete medium (SDC), 30 deg PMID:30377286
- CAALFM_C404400CA: null, haploid, large-scale survey, synthetic complete medium (SDC), 30 deg PMID:30377286
- CAALFM_C106870CA: null, haploid, large-scale survey, synthetic complete medium (SDC), 30 deg PMID:30377286
- NAS6: null, haploid, large-scale survey, synthetic complete medium (SDC), 30 deg PMID:30377286; null, heterozygous diploid, large-scale survey PMID:17604452
- CAALFM_C603530CA: null, haploid, large-scale survey, synthetic complete medium (SDC), 30 deg PMID:30377286
- AIP2: null, haploid, large-scale survey, synthetic complete medium (SDC), 30 deg PMID:30377286; null, heterozygous diploid, large-scale survey PMID:17604452
- HAK1: null, haploid, large-scale survey, synthetic complete medium (SDC), 30 deg PMID:30377286; null, homozygous diploid, systematic mutation set PMID:20543849
- MSN4 (stress-responsive transcriptional activator): overexpression, heterozygous diploid, classical genetics, no apparent stress-related phenotype PMID:15470239; null, homozygous diploid, systematic mutation set PMID:19463063; null, homozygous diploid, systematic mutation set PMID:15964282; 4 more
- PGA41: null, haploid, large-scale survey, synthetic complete medium (SDC), 30 deg PMID:30377286; repressible, homozygous diploid, large-scale survey, under repressive conditions PMID:34764269
- CAALFM_CR02030CA: repressible, homozygous diploid, large-scale survey, under repressive conditions PMID:34764269; null, heterozygous diploid, large-scale survey PMID:17604452; null, haploid, large-scale survey, synthetic complete medium (SDC), 30 deg PMID:30377286
- CAALFM_CR09590WA: null, heterozygous diploid, large-scale survey PMID:17604452
- POL2: null, heterozygous diploid, large-scale survey PMID:17604452
- CAALFM_C407240WA (uncharacterized protein): null, haploid, large-scale survey, synthetic complete medium (SDC), 30 deg PMID:30377286
- CAALFM_C700190WA: null, haploid, large-scale survey, synthetic complete medium (SDC), 30 deg PMID:30377286; repressible, homozygous diploid, large-scale survey, under repressive conditions PMID:34764269
- IPI3: null, heterozygous diploid, large-scale survey PMID:17604452
- MPT5: null, haploid, large-scale survey, synthetic complete medium (SDC), 30 deg PMID:30377286
- CAALFM_C106350WA: null, haploid, large-scale survey, synthetic complete medium (SDC), 30 deg PMID:30377286
- CAALFM_C701880CA (flavin adenine dinucleotide transporter): null, heterozygous diploid, large-scale survey PMID:17604452
- CAALFM_C105120WA: null, haploid, large-scale survey, synthetic complete medium (SDC), 30 deg PMID:30377286; null, heterozygous diploid, large-scale survey PMID:17604452
- PTC6: null, haploid, large-scale survey, synthetic complete medium (SDC), 30 deg PMID:30377286; null, heterozygous diploid, large-scale survey PMID:17604452; null, homozygous diploid, classical genetics PMID:18708562; 1 more
- CAALFM_C205160CA: null, haploid, large-scale survey, synthetic complete medium (SDC), 30 deg PMID:30377286
- CAALFM_C601220CA: null, haploid, large-scale survey, synthetic complete medium (SDC), 30 deg PMID:30377286
- ACC1: null, heterozygous diploid, large-scale survey PMID:17604452
- DBP2: null, heterozygous diploid, large-scale survey PMID:17604452
- SPC110: null, heterozygous diploid, large-scale survey PMID:17604452; null, haploid, large-scale survey, synthetic complete medium (SDC), 30 deg PMID:30377286
- AVT7: null, haploid, large-scale survey, synthetic complete medium (SDC), 30 deg PMID:30377286; null, heterozygous diploid, large-scale survey PMID:17604452
- CAALFM_CR09740WA: null, heterozygous diploid, large-scale survey PMID:17604452
- CAALFM_CR05360CA: null, haploid, large-scale survey, synthetic complete medium (SDC), 30 deg PMID:30377286
- MRV1: null, homozygous diploid, classical genetics PMID:24281718; null, homozygous diploid, classical genetics PMID:24610660; null, haploid, large-scale survey, synthetic complete medium (SDC), 30 deg PMID:30377286
- EMP46: null, haploid, large-scale survey, synthetic complete medium (SDC), 30 deg PMID:30377286; null, homozygous diploid, systematic mutation set PMID:20543849
- MUM3: null, haploid, large-scale survey, synthetic complete medium (SDC), 30 deg PMID:30377286
- RML2: null, heterozygous diploid, large-scale survey PMID:17604452
- ZCF4: null, haploid, large-scale survey, synthetic complete medium (SDC), 30 deg PMID:30377286; repressible, homozygous diploid, large-scale survey, under repressive conditions PMID:34764269
- CAALFM_C203800CA: null, haploid, large-scale survey, synthetic complete medium (SDC), 30 deg PMID:30377286
- FRS2: null, heterozygous diploid, large-scale survey PMID:17604452
- ROD1: null, haploid, large-scale survey, synthetic complete medium (SDC), 30 deg PMID:30377286; null, heterozygous diploid, large-scale survey PMID:17604452; null, homozygous diploid, systematic mutation set PMID:14663094
- CAALFM_C300190WA: null, haploid, large-scale survey, synthetic complete medium (SDC), 30 deg PMID:30377286
- GSC1: unspecified, homozygous diploid, classical genetics, homozygous S645Y mutant, also called CO23RFK, a micafungin-selected variant of patient isolate CO23S PMID:18180350; null, heterozygous diploid, large-scale survey PMID:17604452; null, heterozygous diploid, classical genetics PMID:21666076; 1 more
- CUP1: null, haploid, large-scale survey, synthetic complete medium (SDC), 30 deg PMID:30377286; null, homozygous diploid, classical genetics PMID:10737803; null, heterozygous diploid, classical genetics PMID:10737803
- RPO21: null, heterozygous diploid, large-scale survey PMID:17604452; null, heterozygous diploid, classical genetics, heterozygous transposon insertion PMID:12773383
- TAF5: null, heterozygous diploid, large-scale survey PMID:17604452
- AAT1: null, haploid, large-scale survey, synthetic complete medium (SDC), 30 deg PMID:30377286; null, heterozygous diploid, large-scale survey PMID:17604452
- CYP5: null, heterozygous diploid, large-scale survey PMID:17604452; null, haploid, large-scale survey, synthetic complete medium (SDC), 30 deg PMID:30377286
- CAALFM_C204490WA: repressible, homozygous diploid, large-scale survey, under repressive conditions PMID:34764269; null, haploid, large-scale survey, synthetic complete medium (SDC), 30 deg PMID:30377286; null, heterozygous diploid, large-scale survey PMID:17604452
- CAALFM_C203000CA: null, heterozygous diploid, large-scale survey PMID:17604452
- CAALFM_C701170CA: null, heterozygous diploid, large-scale survey PMID:17604452; null, haploid, large-scale survey, synthetic complete medium (SDC), 30 deg PMID:30377286; null, homozygous diploid, systematic mutation set PMID:20543849
- RMT2: null, homozygous diploid, classical genetics PMID:17483287; null, haploid, large-scale survey, synthetic complete medium (SDC), 30 deg PMID:30377286
- RPS42: null, homozygous diploid, classical genetics PMID:25937438
- CYB5: null, heterozygous diploid, classical genetics PMID:15328107; null, homozygous diploid, systematic mutation set PMID:20543849; null, heterozygous diploid, large-scale survey PMID:17604452; 1 more
- RPN4 (stress-regulated transcription factor): null, heterozygous diploid, large-scale survey PMID:17604452; null, homozygous diploid, classical genetics PMID:37075064
- CAALFM_CR02590CA: null, heterozygous diploid, large-scale survey PMID:17604452
- RAV2: null, homozygous diploid, systematic mutation set PMID:20543849; null, haploid, large-scale survey, synthetic complete medium (SDC), 30 deg PMID:30377286
- ENO1: null, heterozygous diploid, large-scale survey PMID:17604452; repressible, heterozygous diploid, classical genetics PMID:16453178; null, heterozygous diploid, classical genetics PMID:7896700
- C2_00670C_A: null, homozygous diploid, systematic mutation set PMID:14663094
- CAALFM_CR01340WA: null, haploid, large-scale survey, synthetic complete medium (SDC), 30 deg PMID:30377286; null, homozygous diploid, systematic mutation set PMID:20543849; null, heterozygous diploid, large-scale survey PMID:17604452
- CAALFM_C306750WA: null, heterozygous diploid, large-scale survey PMID:17604452
- CAALFM_C205050CA: null, haploid, large-scale survey, synthetic complete medium (SDC), 30 deg PMID:30377286
- WBP1: null, heterozygous diploid, large-scale survey PMID:17604452
- ABD1: null, homozygous diploid, classical genetics PMID:12477801; null, heterozygous diploid, classical genetics PMID:12477801; null, heterozygous diploid, large-scale survey PMID:17604452
- MCP1: null, homozygous diploid, classical genetics PMID:33633712; null, homozygous diploid, classical genetics PMID:41606468; null, haploid, large-scale survey, synthetic complete medium (SDC), 30 deg PMID:30377286
- CAALFM_C208090WA: null, haploid, large-scale survey, synthetic complete medium (SDC), 30 deg PMID:30377286
- CAALFM_CR09700WA: null, heterozygous diploid, large-scale survey PMID:17604452; null, homozygous diploid, systematic mutation set PMID:20543849; null, haploid, large-scale survey, synthetic complete medium (SDC), 30 deg PMID:30377286
- IDH1: null, heterozygous diploid, large-scale survey PMID:17604452
- CFL5: null, haploid, large-scale survey, synthetic complete medium (SDC), 30 deg PMID:30377286
- KRE5: null, haploid, large-scale survey, synthetic complete medium (SDC), 30 deg PMID:30377286; repressible, homozygous diploid, large-scale survey, under repressive conditions PMID:34764269; null, homozygous diploid, systematic mutation set PMID:20543849; 3 more
- GAP2: null, haploid, large-scale survey, synthetic complete medium (SDC), 30 deg PMID:30377286; null, heterozygous diploid, large-scale survey PMID:17604452; null, homozygous diploid, classical genetics PMID:28028545
- ZCF1: repressible, homozygous diploid, large-scale survey, under repressive conditions PMID:34764269; null, haploid, large-scale survey, synthetic complete medium (SDC), 30 deg PMID:30377286; null, homozygous diploid, systematic mutation set PMID:20543849
- CSC25: null, heterozygous diploid, large-scale survey PMID:17604452; repressible, heterozygous diploid, large-scale survey, one allele is deleted and the other is placed under repressible Tet promoter PMID:14507372; null, haploid, large-scale survey, synthetic complete medium (SDC), 30 deg PMID:30377286; 1 more
- HOC1: null, haploid, large-scale survey, synthetic complete medium (SDC), 30 deg PMID:30377286; null, heterozygous diploid, large-scale survey PMID:17604452
- CAALFM_C401500WA: null, haploid, large-scale survey, synthetic complete medium (SDC), 30 deg PMID:30377286
- CAALFM_C600380CA (uncharacterized protein): repressible, homozygous diploid, large-scale survey, under repressive conditions PMID:34764269; null, haploid, large-scale survey, synthetic complete medium (SDC), 30 deg PMID:30377286
- HSM3: null, homozygous diploid, systematic mutation set PMID:14663094; null, haploid, large-scale survey, synthetic complete medium (SDC), 30 deg PMID:30377286
- SOX1: null, haploid, large-scale survey, synthetic complete medium (SDC), 30 deg PMID:30377286; null, heterozygous diploid, large-scale survey PMID:17604452; null, homozygous diploid, systematic mutation set PMID:20543849
- CAALFM_C602280WA: null, haploid, large-scale survey, synthetic complete medium (SDC), 30 deg PMID:30377286
- CAALFM_CR03360WA: null, heterozygous diploid, large-scale survey PMID:17604452
- CAALFM_CR01670WA: null, haploid, large-scale survey, synthetic complete medium (SDC), 30 deg PMID:30377286
- ZDS1: null, homozygous diploid, classical genetics PMID:11737862; null, haploid, large-scale survey, synthetic complete medium (SDC), 30 deg PMID:30377286; null, heterozygous diploid, classical genetics PMID:11737862
- CAALFM_C300520WA: null, heterozygous diploid, large-scale survey PMID:17604452; null, haploid, large-scale survey, synthetic complete medium (SDC), 30 deg PMID:30377286
- SFI1: null, heterozygous diploid, large-scale survey PMID:17604452
- CAALFM_C602990WA: null, haploid, large-scale survey, synthetic complete medium (SDC), 30 deg PMID:30377286
- CAALFM_C114450CA: null, haploid, large-scale survey, synthetic complete medium (SDC), 30 deg PMID:30377286
- CAALFM_C207870CA: null, haploid, large-scale survey, synthetic complete medium (SDC), 30 deg PMID:30377286
- RHR2: null, homozygous diploid, classical genetics PMID:21414038; null, homozygous diploid, classical genetics PMID:15796987; null, heterozygous diploid, classical genetics PMID:15796987; 2 more
- BUD6: null, heterozygous diploid, large-scale survey PMID:17604452; null, homozygous diploid, classical genetics PMID:16820761; null, homozygous diploid, classical genetics PMID:15976451; 1 more
- RRS1: null, heterozygous diploid, large-scale survey PMID:17604452
- CAALFM_C304260WA: null, haploid, large-scale survey, synthetic complete medium (SDC), 30 deg PMID:30377286; null, heterozygous diploid, large-scale survey PMID:17604452
- CAALFM_C602880WA: null, haploid, large-scale survey, synthetic complete medium (SDC), 30 deg PMID:30377286; null, heterozygous diploid, large-scale survey PMID:17604452
- BMS1: null, heterozygous diploid, large-scale survey PMID:17604452
- ULP3: repressible, homozygous diploid, large-scale survey, under repressive conditions PMID:34764269
- CAALFM_C307920WA: null, heterozygous diploid, large-scale survey PMID:17604452; null, haploid, large-scale survey, synthetic complete medium (SDC), 30 deg PMID:30377286
- MRV6: null, homozygous diploid, classical genetics PMID:24281718; null, haploid, large-scale survey, synthetic complete medium (SDC), 30 deg PMID:30377286; null, homozygous diploid, systematic mutation set PMID:14663094
- PDC12: null, haploid, large-scale survey, synthetic complete medium (SDC), 30 deg PMID:30377286; null, heterozygous diploid, large-scale survey
- CAALFM_C111200WA (uncharacterized protein): null, haploid, large-scale survey, synthetic complete medium (SDC), 30 deg PMID:30377286
- SEF2: null, haploid, large-scale survey, synthetic complete medium (SDC), 30 deg PMID:30377286
- ECO1: null, heterozygous diploid, large-scale survey PMID:17604452
- AGE2: null, haploid, large-scale survey, synthetic complete medium (SDC), 30 deg PMID:30377286
- RSC4: null, heterozygous diploid, large-scale survey PMID:17604452
- CAC2: null, homozygous diploid, classical genetics PMID:34289370; null, heterozygous diploid, large-scale survey PMID:17604452; null, homozygous diploid, classical genetics PMID:36855815; 2 more
- LAS1: null, heterozygous diploid, large-scale survey PMID:17604452
- KAP120: null, heterozygous diploid, large-scale survey PMID:17604452; null, haploid, large-scale survey, synthetic complete medium (SDC), 30 deg PMID:30377286
- BUR2: null, homozygous diploid, classical genetics, liquid YPD at 37 deg C, wild-type growth rate PMID:14500538; null, homozygous diploid, systematic mutation set PMID:14663094; null, homozygous diploid, systematic mutation set PMID:20543849; 2 more
- HSP60: null, heterozygous diploid, large-scale survey PMID:17604452
- CAALFM_C112570CA: null, heterozygous diploid, large-scale survey PMID:17604452; null, haploid, large-scale survey, synthetic complete medium (SDC), 30 deg PMID:30377286
- FAS2: null, homozygous diploid, classical genetics PMID:8828218; null, heterozygous diploid, large-scale survey PMID:17604452; null, homozygous diploid, classical genetics PMID:9009352; 2 more
- CAALFM_C108700WA (uncharacterized protein): null, heterozygous diploid, large-scale survey PMID:17604452; null, haploid, large-scale survey, synthetic complete medium (SDC), 30 deg PMID:30377286
- POR1: null, heterozygous diploid, large-scale survey PMID:17604452
- ALI1: null, homozygous diploid, systematic mutation set PMID:20543849; null, heterozygous diploid, large-scale survey PMID:17604452; null, haploid, large-scale survey, synthetic complete medium (SDC), 30 deg PMID:30377286
- POT1-2: null, haploid, large-scale survey, synthetic complete medium (SDC), 30 deg PMID:30377286; null, homozygous diploid, classical genetics PMID:23758791; null, heterozygous diploid, large-scale survey PMID:17604452
- RTK1: null, homozygous diploid, systematic mutation set PMID:20543849; repressible, homozygous diploid, large-scale survey, under repressive conditions PMID:34764269; null, haploid, large-scale survey, synthetic complete medium (SDC), 30 deg PMID:30377286
- YEA4: null, haploid, large-scale survey, synthetic complete medium (SDC), 30 deg PMID:30377286; null, homozygous diploid, systematic mutation set PMID:20543849; null, heterozygous diploid, large-scale survey PMID:17604452
- CAALFM_C503950WA: null, haploid, large-scale survey, synthetic complete medium (SDC), 30 deg PMID:30377286
- CIS308: null, haploid, large-scale survey, synthetic complete medium (SDC), 30 deg PMID:30377286
- RAD51 (recombinase): null, homozygous diploid, classical genetics PMID:37080389; null, homozygous diploid, classical genetics PMID:20206282
- MUC1: null, heterozygous diploid, large-scale survey PMID:17604452; null, haploid, large-scale survey, synthetic complete medium (SDC), 30 deg PMID:30377286; null, homozygous diploid, systematic mutation set PMID:20543849
- LDG3 (Ldg3p): null, haploid, large-scale survey, synthetic complete medium (SDC), 30 deg PMID:30377286
- PRC3: null, haploid, large-scale survey, synthetic complete medium (SDC), 30 deg PMID:30377286
- CAALFM_C202710CA (uncharacterized protein): null, heterozygous diploid, large-scale survey PMID:17604452
- CAALFM_C306110CA: repressible, homozygous diploid, large-scale survey, under repressive conditions PMID:34764269; null, haploid, large-scale survey, synthetic complete medium (SDC), 30 deg PMID:30377286
- CAALFM_C302390WA: null, haploid, large-scale survey, synthetic complete medium (SDC), 30 deg PMID:30377286
- C3_04100W_A: null, haploid, large-scale survey, synthetic complete medium (SDC), 30 deg PMID:30377286
- CAALFM_C305680WA: null, haploid, large-scale survey, synthetic complete medium (SDC), 30 deg PMID:30377286; repressible, homozygous diploid, large-scale survey, under repressive conditions PMID:34764269; null, heterozygous diploid, large-scale survey PMID:17604452; 1 more
- CAALFM_C304410CA: null, haploid, large-scale survey, synthetic complete medium (SDC), 30 deg PMID:30377286
- CAALFM_C106400CA: null, heterozygous diploid, large-scale survey PMID:17604452; null, haploid, large-scale survey, synthetic complete medium (SDC), 30 deg PMID:30377286
- CAALFM_C201530CA: null, heterozygous diploid, large-scale survey PMID:17604452
- YCK22: repressible, homozygous diploid, large-scale survey, under repressive conditions PMID:34764269; null, haploid, large-scale survey, synthetic complete medium (SDC), 30 deg PMID:30377286; null, heterozygous diploid, large-scale survey PMID:17604452
- SLM2: null, haploid, large-scale survey, synthetic complete medium (SDC), 30 deg PMID:30377286
- CAALFM_CR09040WA (uncharacterized protein): null, haploid, large-scale survey, synthetic complete medium (SDC), 30 deg PMID:30377286
- CAALFM_C302200WA: null, haploid, large-scale survey, synthetic complete medium (SDC), 30 deg PMID:30377286
- FGR49: null, heterozygous diploid, classical genetics, heterozygous transposon insertion PMID:12773383
- CTR2: null, homozygous diploid, systematic mutation set PMID:20543849; null, haploid, large-scale survey, synthetic complete medium (SDC), 30 deg PMID:30377286
- CAALFM_C301260CA: null, homozygous diploid, classical genetics PMID:29726301; null, homozygous diploid, systematic mutation set PMID:20543849; null, haploid, large-scale survey, synthetic complete medium (SDC), 30 deg PMID:30377286
- CAALFM_C403750CA: null, haploid, large-scale survey, synthetic complete medium (SDC), 30 deg PMID:30377286
- RAX2: null, heterozygous diploid, large-scale survey PMID:17604452; null, homozygous diploid, classical genetics PMID:23608319; null, haploid, large-scale survey, synthetic complete medium (SDC), 30 deg PMID:30377286; 1 more
- ECM42 (glutamate N-acetyltransferase): null, haploid, large-scale survey, synthetic complete medium (SDC), 30 deg PMID:30377286
- CAALFM_CR02410WA: null, haploid, large-scale survey, synthetic complete medium (SDC), 30 deg PMID:30377286
- CAALFM_CR03400WA: null, heterozygous diploid, large-scale survey PMID:17604452
- CAALFM_C104640WA: null, haploid, large-scale survey, synthetic complete medium (SDC), 30 deg PMID:30377286; null, heterozygous diploid, large-scale survey PMID:17604452; null, homozygous diploid, systematic mutation set PMID:20543849
- CNS1: null, heterozygous diploid, large-scale survey PMID:17604452
- ECM15: null, heterozygous diploid, large-scale survey PMID:17604452; null, haploid, large-scale survey, synthetic complete medium (SDC), 30 deg PMID:30377286; repressible, homozygous diploid, large-scale survey, under repressive conditions PMID:34764269
- CAALFM_C502040WA: null, haploid, large-scale survey, synthetic complete medium (SDC), 30 deg PMID:30377286
- CAALFM_C302570WA: null, haploid, large-scale survey, synthetic complete medium (SDC), 30 deg PMID:30377286
- REV1: null, haploid, large-scale survey, synthetic complete medium (SDC), 30 deg PMID:30377286; null, heterozygous diploid, large-scale survey PMID:17604452; null, homozygous diploid, systematic mutation set PMID:20543849
- CAALFM_C206320WA: null, homozygous diploid, systematic mutation set PMID:14663094; null, haploid, large-scale survey, synthetic complete medium (SDC), 30 deg PMID:30377286; null, heterozygous diploid, large-scale survey PMID:17604452
- CAALFM_C602020CA: null, haploid, large-scale survey, synthetic complete medium (SDC), 30 deg PMID:30377286
- CAALFM_CR04760CA: null, heterozygous diploid, large-scale survey PMID:17604452; null, haploid, large-scale survey, synthetic complete medium (SDC), 30 deg PMID:30377286
- MLT1: null, homozygous diploid, classical genetics PMID:11929516; null, heterozygous diploid, classical genetics PMID:11929516; null, heterozygous diploid, large-scale survey PMID:17604452; 2 more
- CAALFM_C406950WA: null, haploid, large-scale survey, synthetic complete medium (SDC), 30 deg PMID:30377286
- ETR1: null, haploid, large-scale survey, synthetic complete medium (SDC), 30 deg PMID:30377286; null, heterozygous diploid, large-scale survey PMID:17604452
- CAALFM_C601960WA: repressible, homozygous diploid, large-scale survey, under repressive conditions PMID:34764269
- DAL1: null, haploid, large-scale survey, synthetic complete medium (SDC), 30 deg PMID:30377286
- HIS3: null, heterozygous diploid, large-scale survey PMID:17604452
- GCV1: null, heterozygous diploid, large-scale survey PMID:17604452; null, haploid, large-scale survey, synthetic complete medium (SDC), 30 deg PMID:30377286
- NUP116: null, heterozygous diploid, large-scale survey PMID:17604452
- CAALFM_C603130WA: null, haploid, large-scale survey, synthetic complete medium (SDC), 30 deg PMID:30377286
- CAALFM_C104560WA: null, homozygous diploid, systematic mutation set PMID:14663094; null, haploid, large-scale survey, synthetic complete medium (SDC), 30 deg PMID:30377286; repressible, homozygous diploid, large-scale survey, under repressive conditions PMID:34764269; 1 more
- CAALFM_C113430CA: null, haploid, large-scale survey, synthetic complete medium (SDC), 30 deg PMID:30377286
- CAALFM_C106620CA: null, haploid, large-scale survey, synthetic complete medium (SDC), 30 deg PMID:30377286
- OPI1: null, haploid, large-scale survey, synthetic complete medium (SDC), 30 deg PMID:30377286; null, homozygous diploid, classical genetics PMID:25602740; repressible, homozygous diploid, large-scale survey, under repressive conditions PMID:34764269
- CAALFM_C303920WA (uncharacterized protein): null, haploid, large-scale survey, synthetic complete medium (SDC), 30 deg PMID:30377286
- SSN6: null, heterozygous diploid, classical genetics PMID:15814841; null, heterozygous diploid, classical genetics PMID:12581357; null, homozygous diploid, classical genetics PMID:15814841; 3 more
- CAALFM_C400380WA: null, heterozygous diploid, large-scale survey PMID:17604452; null, haploid, large-scale survey, synthetic complete medium (SDC), 30 deg PMID:30377286
- DES1: null, heterozygous diploid, large-scale survey PMID:17604452; repressible, homozygous diploid, large-scale survey, under repressive conditions PMID:34764269; null, haploid, large-scale survey, synthetic complete medium (SDC), 30 deg PMID:30377286
- CAALFM_C307930CA (uncharacterized protein): null, haploid, large-scale survey, synthetic complete medium (SDC), 30 deg PMID:30377286
- CAALFM_C704320WA (uncharacterized protein): null, haploid, large-scale survey, synthetic complete medium (SDC), 30 deg PMID:30377286
- GST1 (Gst1p): null, homozygous diploid, classical genetics PMID:39402632; null, haploid, large-scale survey, synthetic complete medium (SDC), 30 deg PMID:30377286; null, heterozygous diploid, large-scale survey PMID:17604452
- POX1-3: null, haploid, large-scale survey, synthetic complete medium (SDC), 30 deg PMID:30377286
- UBC7: null, homozygous diploid, systematic mutation set PMID:20543849; null, haploid, large-scale survey, synthetic complete medium (SDC), 30 deg PMID:30377286; null, homozygous diploid, classical genetics PMID:37645016
- ELC1: null, haploid, large-scale survey, synthetic complete medium (SDC), 30 deg PMID:30377286
- SGF73: null, haploid, large-scale survey, synthetic complete medium (SDC), 30 deg PMID:30377286
- SAP8: null, haploid, large-scale survey, synthetic complete medium (SDC), 30 deg PMID:30377286; null, heterozygous diploid, large-scale survey PMID:17604452; null, homozygous diploid, systematic mutation set PMID:20543849
- CAALFM_CR05130CA: null, heterozygous diploid, large-scale survey PMID:17604452; null, haploid, large-scale survey, synthetic complete medium (SDC), 30 deg PMID:30377286; null, homozygous diploid, systematic mutation set PMID:20543849
- CAALFM_C301590WA (uncharacterized protein): null, haploid, large-scale survey, synthetic complete medium (SDC), 30 deg PMID:30377286
- CAALFM_C112640WA: null, haploid, large-scale survey, synthetic complete medium (SDC), 30 deg PMID:30377286
- GCN4: null, homozygous diploid, classical genetics PMID:22406769; null, homozygous diploid, classical genetics PMID:12374745; null, homozygous diploid, systematic mutation set PMID:15964282; 1 more
- SRV2: null, haploid, large-scale survey, synthetic complete medium (SDC), 30 deg PMID:30377286; null, homozygous diploid, classical genetics PMID:11325951; null, heterozygous diploid, classical genetics PMID:11325951; 1 more
- TPS3: null, haploid, large-scale survey, synthetic complete medium (SDC), 30 deg PMID:30377286
- ATX1: null, haploid, large-scale survey, synthetic complete medium (SDC), 30 deg PMID:30377286
- CAALFM_C302030WA: null, homozygous diploid, systematic mutation set PMID:20543849; null, haploid, large-scale survey, synthetic complete medium (SDC), 30 deg PMID:30377286
- CAALFM_C701600WA: null, heterozygous diploid, large-scale survey PMID:17604452
- CAALFM_C303470WA: null, heterozygous diploid, large-scale survey PMID:17604452; null, haploid, large-scale survey, synthetic complete medium (SDC), 30 deg PMID:30377286; repressible, homozygous diploid, large-scale survey, under repressive conditions PMID:34764269
- CAALFM_C405980CA: null, haploid, large-scale survey, synthetic complete medium (SDC), 30 deg PMID:30377286; null, homozygous diploid, systematic mutation set PMID:14663094
- CAALFM_C207980WA: null, haploid, large-scale survey, synthetic complete medium (SDC), 30 deg PMID:30377286
- RPO41: null, heterozygous diploid, large-scale survey PMID:17604452
- HEX3: null, haploid, large-scale survey, synthetic complete medium (SDC), 30 deg PMID:30377286; null, heterozygous diploid, large-scale survey PMID:17604452; repressible, homozygous diploid, large-scale survey, under repressive conditions PMID:34764269
- HSP104: null, homozygous diploid, classical genetics PMID:22635920; repressible, homozygous diploid, large-scale survey, under repressive conditions PMID:34764269; null, haploid, large-scale survey, synthetic complete medium (SDC), 30 deg PMID:30377286; 1 more
- CAALFM_CR04220CA: null, haploid, large-scale survey, synthetic complete medium (SDC), 30 deg PMID:30377286
- GDE1: null, homozygous diploid, systematic mutation set PMID:20543849; null, haploid, large-scale survey, synthetic complete medium (SDC), 30 deg PMID:30377286; null, heterozygous diploid, large-scale survey PMID:17604452
- CRC1: null, haploid, large-scale survey, synthetic complete medium (SDC), 30 deg PMID:30377286; null, heterozygous diploid, large-scale survey PMID:17604452
- UBP1: null, heterozygous diploid, large-scale survey PMID:17604452; null, haploid, large-scale survey, synthetic complete medium (SDC), 30 deg PMID:30377286
- HSP90: null, heterozygous diploid, classical genetics, wild-type growth rate PMID:7591093; null, heterozygous diploid, large-scale survey PMID:17604452
- CAALFM_CR03320CA: null, homozygous diploid, systematic mutation set PMID:14663094; null, haploid, large-scale survey, synthetic complete medium (SDC), 30 deg PMID:30377286
- NRP1: null, heterozygous diploid, large-scale survey PMID:17604452; null, haploid, large-scale survey, synthetic complete medium (SDC), 30 deg PMID:30377286
- CAALFM_C702260WA: null, haploid, large-scale survey, synthetic complete medium (SDC), 30 deg PMID:30377286
- PRE5: null, heterozygous diploid, large-scale survey PMID:17604452
- GYP7 (Gyp7p): null, haploid, large-scale survey, synthetic complete medium (SDC), 30 deg PMID:30377286
- CAALFM_C106270WA: null, haploid, large-scale survey, synthetic complete medium (SDC), 30 deg PMID:30377286
- CAALFM_C402880CA: repressible, heterozygous diploid, classical genetics PMID:16607011; null, homozygous diploid, classical genetics PMID:16607011; null, heterozygous diploid, classical genetics PMID:16607011; 1 more
- CAALFM_C112350WA: null, heterozygous diploid, large-scale survey PMID:17604452
- CAALFM_C503490CA: null, haploid, large-scale survey, synthetic complete medium (SDC), 30 deg PMID:30377286
